positive regulation of hematopoietic progenitor cell differentiation (GO:1901534)
Homo sapiens, miEAA, GO Annotations indirect mature

microRNAs (140):
- hsa-miR-103a-3p
- hsa-miR-106a-5p
- hsa-miR-106b-5p
- hsa-miR-107
- hsa-miR-1236-3p
- hsa-miR-125a-3p
- hsa-miR-1277-5p
- hsa-miR-1292-5p
- hsa-miR-1301-3p
- hsa-miR-133b
- hsa-miR-138-5p
- hsa-miR-139-3p
- hsa-miR-16-1-3p
- hsa-miR-16-5p
- hsa-miR-17-5p
- hsa-miR-185-5p
- hsa-miR-190a-3p
- hsa-miR-193b-3p
- hsa-miR-19a-3p
- hsa-miR-19b-3p
- hsa-miR-200a-5p
- hsa-miR-200b-5p
- hsa-miR-204-5p
- hsa-miR-20a-5p
- hsa-miR-20b-5p
- hsa-miR-211-5p
- hsa-miR-219a-5p
- hsa-miR-219b-3p
- hsa-miR-222-3p
- hsa-miR-222-5p
- hsa-miR-223-5p
- hsa-miR-29b-1-5p
- hsa-miR-29b-2-5p
- hsa-miR-302b-5p
- hsa-miR-302c-5p
- hsa-miR-302d-5p
- hsa-miR-302f
- hsa-miR-30a-5p
- hsa-miR-31-5p
- hsa-miR-3121-3p
- hsa-miR-3122
- hsa-miR-3123
- hsa-miR-3136-5p
- hsa-miR-3153
- hsa-miR-3175
- hsa-miR-3185
- hsa-miR-32-3p
- hsa-miR-320a-3p
- hsa-miR-324-5p
- hsa-miR-329-5p
- hsa-miR-3609
- hsa-miR-3661
- hsa-miR-3675-3p
- hsa-miR-3684
- hsa-miR-374a-5p
- hsa-miR-374b-5p
- hsa-miR-378a-3p
- hsa-miR-3913-5p
- hsa-miR-3919
- hsa-miR-4263
- hsa-miR-4269
- hsa-miR-4433b-5p
- hsa-miR-4439
- hsa-miR-4446-5p
- hsa-miR-4464
- hsa-miR-4471
- hsa-miR-4477a
- hsa-miR-450a-1-3p
- hsa-miR-4513
- hsa-miR-4514
- hsa-miR-4646-3p
- hsa-miR-4684-5p
- hsa-miR-4692
- hsa-miR-4742-5p
- hsa-miR-4748
- hsa-miR-4755-5p
- hsa-miR-4779
- hsa-miR-4782-3p
- hsa-miR-4790-3p
- hsa-miR-4796-3p
- hsa-miR-4799-5p
- hsa-miR-483-5p
- hsa-miR-495-3p
- hsa-miR-5006-3p
- hsa-miR-5008-5p
- hsa-miR-500a-5p
- hsa-miR-501-5p
- hsa-miR-5011-5p
- hsa-miR-5047
- hsa-miR-518a-5p
- hsa-miR-519d-3p
- hsa-miR-526b-3p
- hsa-miR-527
- hsa-miR-548ah-5p
- hsa-miR-548at-5p
- hsa-miR-548c-3p
- hsa-miR-548e-5p
- hsa-miR-552-3p
- hsa-miR-5579-5p
- hsa-miR-5580-3p
- hsa-miR-561-3p
- hsa-miR-5688
- hsa-miR-576-5p
- hsa-miR-583
- hsa-miR-600
- hsa-miR-605-3p
- hsa-miR-6089
- hsa-miR-623
- hsa-miR-631
- hsa-miR-639
- hsa-miR-6513-5p
- hsa-miR-6516-5p
- hsa-miR-6715b-3p
- hsa-miR-6715b-5p
- hsa-miR-6733-5p
- hsa-miR-6739-5p
- hsa-miR-6758-3p
- hsa-miR-6758-5p
- hsa-miR-6766-3p
- hsa-miR-6771-3p
- hsa-miR-6783-5p
- hsa-miR-6809-5p
- hsa-miR-6830-5p
- hsa-miR-6832-3p
- hsa-miR-6835-3p
- hsa-miR-6855-3p
- hsa-miR-6856-5p
- hsa-miR-6857-3p
- hsa-miR-6895-5p
- hsa-miR-7106-5p
- hsa-miR-7112-5p
- hsa-miR-7151-3p
- hsa-miR-7156-3p
- hsa-miR-765
- hsa-miR-8059
- hsa-miR-877-5p
- hsa-miR-887-5p
- hsa-miR-93-5p
- hsa-miR-940
- hsa-miR-943
